GO term: voltage-gated calcium channel activity
Species: Xenopus tropicalis
Database: Gene Ontology annotations
Description: Enables the transmembrane transfer of a calcium ion by a voltage-gated channel. A voltage-gated channel is a channel whose open state is dependent on the voltage across the membrane in which it is embedded.
Identifier: GO:0005245
Synonyms: depolarization-activated voltage gated calcium channel activity; depolarization-activated voltage-gated calcium channel; depolarization-activated voltage-gated calcium channel activity; voltage gated calcium channel activity; voltage-dependent calcium channel activity; voltage-gated calcium ion channel activity
Parent terms: is a calcium channel activity; is a voltage-gated monoatomic cation channel activity
Child terms with annotated genes: high voltage-gated calcium channel activity (7); low voltage-gated calcium channel activity (7)
Aspect: molecular function
Evidence codes: IBA biological aspect of ancestor; IEA electronic annotation

Genes annotated directly (2):
- cacng2 (calcium channel, voltage-dependent, gamma subunit 2): enables, IEA; IBA
- cacng4 (calcium channel, voltage-dependent, gamma subunit 4): enables, IEA; IBA

Genes annotated directly: enables, IEA (14):
- cacna1a (calcium channel, voltage-dependent, P/Q type, alpha 1A subunit)
- cacna1b (calcium voltage-gated channel subunit alpha1 B)
- cacna1c (calcium channel, voltage-dependent, L type, alpha 1C subunit)
- cacna1e (calcium channel, voltage-dependent, R type, alpha 1E subunit)
- cacna1f (calcium channel, voltage-dependent, L type, alpha 1F subunit)
- cacna1g (calcium channel, voltage-dependent, T type, alpha 1G subunit)
- cacna1h (calcium channel, voltage-dependent, T type, alpha 1H subunit)
- cacna1i (calcium channel, voltage-dependent, T type, alpha 1I subunit)
- cacna1s (calcium channel, voltage-dependent, L type, alpha 1S subunit)
- cacnb1 (calcium channel, voltage-dependent, beta 1 subunit)
- cacnb2 (calcium channel, voltage-dependent, beta 2 subunit)
- cacnb3 (calcium channel, voltage-dependent, beta 3 subunit)
- cacnb4 (calcium channel, voltage-dependent, beta 4 subunit)
- cacng1 (calcium channel, voltage-dependent, gamma subunit 1)

Genes annotated directly: enables, IBA (13):
cachd1 cacna2d1 cacna2d2 cacna2d3 cacna2d4 cacng3 cacng5 cacng7 cacng8 LOC116411739 pkd2 tmc1 tmc2l
